Relations of Homo sapiens MANBA in curated interaction databases, through Pathway Commons

MANBA interacts with ADAMTS4 (IntAct/BioGRID) [PMID 28514442, 33961781]; APEX1 (BioGRID) [PMID 28986522]; BAGE2 (BioGRID) [PMID 33961781]; BRINP2 (BioGRID) [PMID 33961781]; C1QA (BioGRID) [PMID 33961781]; C1QB (BioGRID) [PMID 33961781]; C1QTNF8 (BioGRID) [PMID 33961781]; CEACAM8 (BioGRID) [PMID 33961781]; CFC1 (BioGRID) [PMID 33961781]; CFH (BioGRID) [PMID 34943047]; CLEC18A (BioGRID) [PMID 26186194]; CMA1 (BioGRID) [PMID 33961781]; COL20A1 (BioGRID) [PMID 33961781]; CRLF1 (BioGRID) [PMID 33961781]; CTSG (BioGRID) [PMID 33961781]; DDA1 (BioGRID) [PMID 37689310]; DEFA1 (IntAct/BioGRID) [PMID 28514442, 33961781]; DEFA1B (IntAct/BioGRID) [PMID 28514442, 33961781]; DEFB135 (BioGRID) [PMID 33961781]; DEFB136 (BioGRID) [PMID 33961781]; DHFR2 (BioGRID) [PMID 33961781]; DHH (BioGRID) [PMID 33961781]; DNASE2B (BioGRID) [PMID 26186194]; EDN3 (BioGRID) [PMID 33961781]; FBXO2 (BioGRID) [PMID 33961781].
MANBA interacts with FBXO6 (BioGRID) [PMID 22268729, 32409323]; GGH (BioGRID) [PMID 33961781]; GPHA2 (BioGRID) [PMID 26186194]; GPIHBP1 (BioGRID) [PMID 33961781]; GRIN2C (BioGRID) [PMID 33961781]; HNF4A (BIND) [PMID 14988562]; IDS (BioGRID) [PMID 33961781]; IGF2R (BioGRID) [PMID 33961781]; IGFL3 (BioGRID) [PMID 33961781]; IL25 (BioGRID) [PMID 33961781]; INHBE (BioGRID) [PMID 33961781]; ISLR (BioGRID) [PMID 33961781]; KDM5A (BioGRID) [PMID 33961781]; KIRREL2 (IntAct/BioGRID) [PMID 26186194, 28514442, 33961781]; KLK11 (IntAct/BioGRID) [PMID 26186194, 28514442]; KLK2 (BioGRID) [PMID 33961781]; LIPH (BioGRID) [PMID 26186194]; LYZL1 (IntAct/BioGRID) [PMID 28514442]; LYZL2 (IntAct/BioGRID) [PMID 28514442]; MFAP5 (BioGRID) [PMID 33961781]; NAXE (BioGRID) [PMID 33961781]; NCR3 (BioGRID) [PMID 33961781]; NMS (BioGRID) [PMID 33961781]; ODAPH (IntAct/BioGRID) [PMID 28514442, 33961781]; PATE1 (BioGRID) [PMID 33961781].
MANBA interacts with PI15 (BioGRID) [PMID 33961781]; PIP (BioGRID) [PMID 33961781]; PLA2G5 (BioGRID) [PMID 33961781]; PLD6 (BioGRID) [PMID 35007762]; PRG2 (BioGRID) [PMID 33961781]; PRSS37 (IntAct/BioGRID) [PMID 28514442, 33961781]; PRTN3 (BioGRID) [PMID 33961781]; PTPRK (IntAct/BioGRID) [PMID 26186194, 28514442, 33961781]; RAMP1 (BioGRID) [PMID 33961781]; RLN1 (BioGRID) [PMID 33961781]; SCGB1D1 (IntAct/BioGRID) [PMID 28514442, 33961781]; SDF2L1 (BioGRID) [PMID 33961781]; SIAE (BioGRID) [PMID 26186194]; SLURP1 (BioGRID) [PMID 33961781]; SPAG11A (BioGRID) [PMID 33961781]; TAFA3 (IntAct/BioGRID) [PMID 28514442, 33961781]; TAFAZZIN (IntAct/BioGRID) [PMID 26186194, 28514442, 33961781]; TGOLN2 (BioGRID) [PMID 35696571]; TMEM87A (BioGRID) [PMID 33961781]; TRGV3 (BioGRID) [PMID 33961781]; TRIM25 (BioGRID) [PMID 29117863]; TRIM67 (BioGRID) [PMID 36215168]; WNT10A (BioGRID) [PMID 33961781]; WNT3A (BioGRID) [PMID 33961781].